Organism: Rattus norvegicus
Source: Gene Ontology annotations
Aspect: biological process
Evidence codes: IEP expression pattern

Genes annotated directly (1):
- Krt18 (keratin 18): involved in, IEP PMID:30563999

GO term: cholangiocyte apoptotic process
Any apoptotic process in a cholangiocyte.
Identifier: GO:1902488
Synonyms: epithelial cell of bile duct apoptotic process
Parent terms: is a epithelial cell apoptotic process
